Gene list: movement variant WBPhenotype:0001206
Species: Caenorhabditis elegans
Database: WormEnrichr library Phenotypes WormBase 2018
Set type: genes associated with a phenotype

Genes (9):
- acsd-1 (2-amino-3-carboxymuconate-6-semialdehyde decarboxylase)
- egl-30 (Guanine nucleotide-binding protein subunit alpha)
- lev-11 (Levamisole resistant protein 11;Tropomyosin;Tropomyosin isoforms a/b/d/f;Tropomyosin isoforms c/e)
- lgc-46 (putative ligand-gated ion channel 46)
- src-1 (Tyrosine protein-kinase src-1)
- tba-1 (Tubulin alpha chain)
- unc-60 (Actin-depolymerizing factor 2)
- unc-64 (Syntaxin-1A homolog)
- unc-78 (Actin-interacting protein 1)
